Gene list: GTX111188 (BRE)
Species: Homo sapiens
Database: Harmonizome dataset NURSA Protein Complexes
Set type: protein complex
Association: protein-protein complex associations by identification of protein in complex recovered using IP-MS
Measurement: protein complex by immuno-precipitation followed by mass spectrometry

Genes (137):
ACTG1, ACTL6A, AHNAK, ALDOA, ARHGEF1, ARID1B, ATXN2L, BCL7C, BRD4, CALML5, CBL, CBX4, CCAR2, CCNT1, CCT6A, CDK9, CLTC, CPSF7, CRBN, CSTA, DARS1, DCAF7, DDB1, DOCK7, DPF2,
DSG1, DSP, DYRK1A, EEF1A1, EEF1D, EEF1G, EEF2, EFCAB5, EFTUD2, EIF4A1, ENO1, EPRS1, EXOSC4, FAM76B, FASN, FHL3, FLNA, FLNB, GAPDH, GCN1, GOLGA4, GTF2I, H1-3, HACL1, HEXIM1,
HNRNPA1L2, HNRNPC, HNRNPK, HNRNPM, HNRNPU, HSD17B10, HSD17B4, HSP90AB1, HSPA1A, HSPA1L, HSPA5, HSPA8, HSPA9, HSPB1, HSPD1, IARS1, IQGAP1, LARP7, LDHA, LMNA, LMNB1, LRRC31, MARS1, MIF, MYH10,
MYH9, MYOZ2, NLK, NONO, NPM1, NUDT21, NUFIP2, NUMA1, PARP1, PBRM1, PCBP1, PCBP2, PCMT1, PCMTD1, PIP, PKM, PTBP3, RAB11A, RAD21, RARS1, RBBP4, RBM33, RFC2, RIMOC1, RNF169,
RPL14, RPL37A, RPL7, RPL8, RPLP0, RPS3, RPS3A, RPS4X, RUVBL1, RUVBL2, SFPQ, SLC45A4, SMARCA4, SMARCB1, SMARCC1, SMARCC2, SMARCD1, SMARCD2, SMARCE1, SNRPB, SPATA7, TARDBP, TOP2A, TPR, TUBA1C,
TUBB, TUBB3, TUBB4B, UBC, UBQLN1, UNC45A, VCAN, VIM, VRK2, XRCC6, YY1, ZEB1
